Organism: Homo sapiens
Source: Harmonizome dataset DISEASES Text-mining Gene-Disease Association Evidence Scores
Set type: disease
Association: gene-disease associations from automated text-mining of biomedical literature
Measurement: association by text-mining

Genes (1148):
BCL6 CD5 CCND1 MAEA CD19 MYC CD79A MALT1 FOXP1 RFXANK IRF4 PAX5 SOX11 TP53 CD38 PDLIM7 BCL10 SLC35B2 CD22 BCL2 PAX2 CARD11 BIRC3 CD40 B2M
CD79B PRDM1 SERPINA9 MTOR IGH CCND3 NCAM1 AICDA CCND2 LMO2 ALK CDKN2A SMUG1 BTK CD4 MAG CADM1 IGHV4-39 IGHV5-51 GCSAM REL MYD88 IL6 IGHV3-9 FUT4
BCL2L1 CD58 SH2D1A ATM GPR15 AKT1 BCL2L11 CXCR5 BCR STAT3 TCL1A MAPRE2 CD27 BIRC5 CD34 IGHV4-34 MUM1 CD40LG IGHV1-2 HRAS CD74 MIR17 SYK MDM2 TNFSF13B
GNA13 TNFAIP3 CASP3 PTPRC CD52 SDC1 CD200 EZH2 HYLS1 PCSK5 GNG8 BAX IL2 ITGAE POU2AF1 ICAM1 HDAC9 CD44 IGLV7-43 IL10 IL2RA RBPJ BCL3 MAFB COLQ
MYBL1 PASD1 CDK4 CD7 CD8B NFKBIA LYN MNDA ITGAL IFNA1 TPP2 PARP1 BACH2 CDKN1B FGFR3 XIAP FGR MIB1 ANXA5 CD37 SCGB1D1 CASP8 RB1 BATF H3-7
FXYD5 H3-3B H3-3A THY1 HLA-B BCL11A ID3 PIM2 NOTCH1 CKS1B KMT2B SKP1 EIF4EBP1 ALB IVL TFRC ITGA5 CASP9 CD70 FCGR3A VPREB3 CD33 TNF CD68 DAPK1
CDKN1A DTX3L TIA1 SPIB MAF IL4 TNFRSF13C CLTC CCL3 ROR1 ZC3H12D PARP9 NUP153 CXCL13 BLNK CDKN2B DMBT1 FLT1 HLA-A FCER2 TNFRSF8 RGS13 SIGLEC10 MIR21 IL11
TNFSF10 SKP2 TRAF1 MAP3K14 BRD4 CCDC112 CCR7 TMEM39B ASB13 MOB3A POU2F2 NBEA DAP ITGA4 VEGFA MOB3B IGHD3-10 NXPE2 IL6R MAGEC1 MIR223 PTPRJ LCK MGMT FGF2
IRAG2 B3GAT1 CXCL9 XBP1 TMEM260 JUN BIRC2 CD24 RCC1 CCT6B BMI1 CDC7 ZNF185 CTRL JADE3 BCL7A DKK1 JAK2 MKI67 HLA-C ZNF280A C1QBP TGFB1 SETMAR PAG1
CCNH CD59 CCR1 ALPP CFAP90 CD80 CHL1 PRAME PNMA6A ALPG PIK3IP1 ALPL SEL1L3 GPATCH4 CIITA LTA TRIM56 EP300 PPEF1 CR1 CDK2 FOXP3 FASLG ZEB1 PIK3R1
CDK1 NOTCH2 CDK7 CD86 SREK1 RABGGTB P4HA3 TUBGCP3 KPNA3 TMEM209 ABL1 STX1B HDAC3 MORC4 ADAMTS2 DNTT PMAIP1 KDSR IL1B CDR2 CARTPT SOX12 FOXP4 ITPR2 XCR1
CIT F8 HSP90AA1 IGHV3-21 RIPK1 HK2 SLAMF1 BCL2A1 NXPE4 EIF4E SPEN CD55 AGO2 TLR9 MCM2 CRP LRP12 ACP3 GMCL1 TARP OTUD7B MS4A1 SPACA3 IGF1 FN1
AURKB CDKN2C MAN1A2 C1RL FADD IL21 GOLGA7 PTEN DROSHA HDGFL3 TRAF5 GMNN NOTCH2NLA BIK PDE4B IGHV3-64 NUMBL GPC5 SURF6 SRC MEF2D CDK6 IGHV1-8 PCDHA2 MED26
PTPN6 HDAC6 TBC1D9 SPI1 BCL7C USP34 ZNF292 F10 BRD2 MDM4 ELK3 NAB2 INA FMO4 TCF3 RPS6KB1 MAGEA1 XPO1 FHIT CSAG1 ACSF3 CSF3 MSC SCAF4 HLA-DMB
DUSP5 HDAC1 IGKV3-15 LNX2 ARID1A IGHA1 ZCCHC7 TPX2 TNFSF8 GLI1 PBK TRADD CD9 ANG FGF19 CRBN CD69 CD81 C20orf144 PDE7B SLC5A7 CCR6 IGKC NUMB EFNA5
COPG2 GSTP1 RAG2 MCM7 ADAM3A TRAF3 CYLC2 STAT6 PLA2G4D CCNB1 DNMT3B SLC3A2 LGALS1 FBXO11 CSPG5 MYB GPRC5D SPAG9 IGHV3-74 DTX1 PHYH LYZ ZHX2 POLM CTSC
SPINK2 TNFRSF1A DTX3 MIR146A CD46 ZNF385B GYPA BIRC7 FCRL4 PRF1 CCDC50 IRF7 NFKB1 TUB DUX4L4 DUX4L9 ARHGAP32 MIP CDC42EP5 MEGF9 TSPAN33 STAT1 ACTB IGKV1D-42 PCNA
YY1 ABCA6 ENO2 DLEU2L CXCR3 RNF31 PLK1 CDK9 JUND GPX7 BMS1 RIGI SERPINI2 ARHGAP29 BGLAP GRB2 CD72 IGHV3-7 TMEM51 DEFB126 DICER1 ING1 GLI2 AMOTL1 GZMB
H2AX ACTG1 PHLPP2 NGFR AKAP11 SLC25A23 PARP14 MAP3K12 CEACAM3 P3H4 MIR96 RASA4 RFX1 SALL3 PICALM KRAS TENT5C PTHLH VWF PIDD1 E2F2 SCAPER FCRLA CNRIP1 CDKN3
COMMD1 ASRGL1 NRAS CXCL10 MIR93 FOS TNFSF11 HLA-G PPP1R14A ATG13 DUT PIF1 MAGEA4 ETS1 IRF2 MMP9 LONP1 SOX4 TPK1 HSPA5 IL1A PRKDC TNFRSF9 HDAC4 MLH1
PIM1 LYL1 SMAD1 SRP9P1 SRP9 IGLV3-19 NPM1 GNG11 VMAC HSPA4 VEGFC DDX43 PTPN11 RCBTB2 RELB SLC29A1 ATP1A1-AS1 SF3B4 PRPF40B YBX1 IRF3 TAL1 TNFRSF14 H1-1 CGRRF1
PSME2 FGFR1 VAV1 CXCR4 FCRL1 OCIAD1 LGALS7 FEM1B FAS VIL1 KCNK12 HLA-DRB1 KITLG BCL9 NCOA2 CXCR1 RPL22 SMARCA4 RBM15 ABCB1 PSMB10 GAPDH JAK1 MTHFR MAGEA3
IL21R RAB11B GPR34 EIF4E3 RAB3IL1 CREB1 STMN1 TF SORCS3 RAG1 CCR5 LPP CCR8 NPM3 FMOD CHKA AIFM1 HDAC2 SELL BIRC6 RBL2 CDC42BPB UBE2N ZDHHC14 CCNE1
TRAC NFATC3 IDO1 CXCL12 CBFA2T3 NPRL3 CCL22 PAFAH1B2 POLE2 PTER TBCB ETV7 SCYL1 CAMK1 IGKV1-39 CHEK1 RICTOR CREBBP P4HA1 FSCN1 RGS1 SPA17 NSMCE2 CNR1 CDC25B
LRPAP1 P3H2 MLLT1 NSD2 ODF2 TLX1 IL12RB2 BIRC8 ADA AJAP1 UBP1 MAPK10 IKBKB AKR1A1 RAB33A IKZF1 AURKA SKAP1 SSX1 SGPL1 CRNN IMPDH2 SPRR1A FTL FTH1
PRP4K DAXX BYSL SMARCAD1 MTMR11 PRKAG3 CCL20 ONECUT2 IFNB1 SPP1 TLK1 PRKN RASGRP1 NLRP4 STIL ZNF347 GSTA1 TMEM132D SIRPB1 NBPF8 IL4R CHST7 FCRL5 HP ZBTB20
PCDH9 CELSR1 NFKB2 CLLU1 MAGEA12 TFDP1 PGM3 RANGAP1 CCNB3 ZC3HC1 SSX5 SAMSN1 USHBP1 ENC1 PSMC1 IFT57 CLDN6 JCHAIN LPXN SRPX CLPTM1L TNFRSF17 HSP90AB1 SEMG1 FAT4
MAGEA10 NAT8 TNFRSF11B SND1 APC2 GPT IGHV1-69 RPS3 MCC ANGPT2 CD8A CANX NT5E SELENOW DDX6 MIR203A CALU TRRAP NUAK1 BMPER MIR26B DHFR ANGPT1 MICA IGKV3-20
IRF5 IDH1 ANXA1 KLRK1 MIR27B PRKCA ATP1B2 PAAF1 LY9 TNR PDIA6 NODAL TNIP1 MIR100 FMNL3 CAPRIN2 ENPP3 RPLP2 SETX ICAM2 ITIH3 RAD51C KAT2A MAP4K5 DUSP16
UNK OAF COG8 CKAP2 NELL2 ERVW-1 STK4 PPP4C CR2 LRRC4C B3GALNT1 JAM3 DACH1 PRG1 HACE1 P4HA2 PAK5 MAZ MRC2 CUL1 ITGAM CKS2 CNTN3 IGLV6-57 CXXC4
PLCG1 PRKD3 IER3 PLK4 COLEC10 AGAP2 MIRLET7E SFRP2 EGLN1 TNFSF9 STX1A PLXNA1 PGLS TRIM27 FMNL2 ENPP1 CSNK2A1 MIRLET7D SSBP1 PAPSS1 RAB40AL BACH1 JPT2 FMNL1 NID2
NKX1-1 PRX MYCL CAV2 DNA2 DCAF6 TERF1 CHST2 HIVEP2 CTAG2 FYN TFPI RPL34 ACP2 SLC6A4 BNIP3 NFKBIB ATR RNF115 TAAR1 NOP56 OSM SERPING1 CYP2B6 SSX4
SSX4B RANBP1 BAGE2 DAAM2 AKTIP HSPD1 MAPK14 MLC1 EBI3 PLXND1 SERPINA4 DUX4L8 IL1RN KLB MDC1 H4C3 H4C2 H4C1 H4C6 H4C5 H4C4 H4C12 H4C11 H4C9 H4C8
H4C15 H4C14 TNFAIP2 AKAP17A DUSP22 ERN1 ITK APCS IRAK1 CLCN6 DFFB IL3 CA14 STAB1 MTUS1 MAML1 ASPN SLC29A2 RFC1 MAD1L1 RAD51AP1 WIPF3 WNT3 IFNGR2 LTB
CDC14A CCNG1 MARCKS CERS6 GML ZFP64 NGDN BIN1 DLEU1 IBTK HOXD8 SMARCC2 CENPF EIF4EBP2 MAPK11 BMP6 FOXR1 ARID3A NBN TFDP2 AOC3 RAB13 BCAM SAFB TNK1
LITAF CD163 ZMYND10 NEBL UCHL5 SHMT1 CAVIN3 PSMA5 H1-3 CRTC1 TUBA1C C1QA CCNK NEK2 PTPN1 IFI30 MKNK2 TUBA1B FBXO5 MXD1 LSP1 STK24 DPP8 NPW AKR1C1
CRADD MYEOV ZAP70 DOCK5 LIG4 DOCK2 MAML2 OR5K2 PGM1 SUZ12 CXCL6 AKAP1 CD160 CCL17 OFD1 SIK2 PCLO OPTC UBE2I RIN3 COL3A1 MTHFS PRELP CPEB1 ENG
USH2A TBL1XR1 GSTT4 FGFR4 GSTT1 LTK CT45A1 SMAD5 AQP1 AKAP12 CTAGE1 ZBTB48 FSCN3 GRIK4 ERCC2 HIP1R APOBEC3B ABHD14A HAS1 LY6E COL18A1 CASP14 ITPR3 RGCC FAF1
UBR5 H4C13 KPNA1 POT1 H4C16 ERAP2 RFXAP MAP4K1 NFKBIE FOXM1 PLOD2 THUMPD1 LCP2 HIF3A DUSP2 CCL5 TFEC FSCN2 PTPRK PRKAA2 ANPEP ATG3 DPAGT1 EMC3 DIAPH2
TAPBP SNED1 DIRAS3 EXOC2 ZNF365 STN1 ATF6 ZNF266 PORCN SELPLG RXRG PI3 PRKACB GNPDA1 ICAM3 HLA-DPB1 DNM2 GPRC5A DOK1 CD200R1 TEAD2 TINF2 CRABP2 FTCD ATL2
NUCLEOLIN KLF9 IMMT TRAF6 USP14 MTA3 P2RY8 LGALS3 LPO HNRNPL SSB P4HB SOST CHEK2 ADGRL4 HSPE1 GNLY SMG1 RBCK1 PPP2R1B CD48 RALB PLAC1 MTR BORA
SERPINF1 HIC1 CACNB4 VSIG4 STAT2 MIR145 CXCR6 MST1R MIXL1 RAP2A CLEC12A TOP1 CNOT1 CSK TNFRSF10D GADD45G CENPC MARK2 RPA2 CD47 NDN MAP6 CLC NFKBIL1 H1-2
ITPR1 MBTPS1 ZIC3 BUB1B FZD10 IGF2BP3 NR2F1 NKD1 CFLAR NR2F6 PPBP TREH RRM2 MCM6 SFRP5 NHERF2 AK5 CDK5R1 KRT75 ATP5F1B WNT6 BCOR TNFAIP8 MTO1 CD1D
GNAI2 DAAM1 PREB PLK3 HLA-E C1S MIR98 RIOX2 MADCAM1 CRTC2 CNTN6 CYBA SESN2 DAB2 DIABLO DIAPH1 FAM3C GPR162 IFNA21 NELL1 ITGB1 BST2 RAP1A THEM4 FBL
UBA1 RBSN SP1 TNFRSF10C TAGLN2 MPZ IRAK4 TEN1 ETV6 NFAT5 KMT2A MKNK1 CCNE2 OAT ALDOC LMNB1 CDKN1C POLR2A NME2 PRMT5 MTDH PPIB EGLN3 MAX PARP15
GPER1 LDHC TUBGCP4 MMAB MIR222 SEPTIN1 PKN1 LEF1 ME3 EIF4B PNP CCAR2 RAP1B CASP10 IL7R FCGR2A CHMP2A LRP1B MARK3 UBC GIMAP5 DUX4L6 IFNA17

Set: b-cell lymphoma
A non-Hodgkin lymphoma that has_material_basis_in B cells. (Human Disease Ontology, DOID_707)
